Structure: liver and biliary system
Species: Mus musculus
Database: Alliance of Genome Resources curated wild-type expression
Identifier: EMAPA:16840
Parent terms: is a organ system; part of visceral organ system
Child terms with annotated genes: gallbladder primordium (10); hepatic duct (11); liver (6043); gallbladder (843); biliary tract (57); liver and biliary system epithelium (10)
Aspect: anatomical structure
Further genes annotated only to more specific terms: 6205

Genes expressed here (14):
- Akr1c6 (aldo-keto reductase family 1, member C6): (TS23, RNA in situ) PMID:21267068
- Atp6v1b1 (ATPase, H+ transporting, lysosomal V1 subunit B1): (TS23, RNA in situ) PMID:21267068
- Epor (erythropoietin receptor): (TS23, RNA in situ) PMID:21267068
- Fech (ferrochelatase): (TS23, RNA in situ) PMID:21267068
- Hsd3b7 (hydroxy-delta-5-steroid dehydrogenase, 3 beta- and steroid delta-isomerase 7): (TS23, RNA in situ) PMID:21267068
- Ifrd1 (interferon-related developmental regulator 1): (TS17, RNA in situ) PMID:9722946
- Igf2 (insulin-like growth factor 2): (TS23, RNA in situ) PMID:21267068
- Lims1 (LIM and senescent cell antigen-like domains 1): (TS23, RNA in situ) PMID:21267068
- Nutf2 (nuclear transport factor 2): (TS23, RNA in situ) PMID:21267068
- Patz1 (POZ (BTB) and AT hook containing zinc finger 1): (TS17, RNA in situ) PMID:22886576
- Serpinf1 (serine (or cysteine) peptidase inhibitor, clade F, member 1): (TS23, RNA in situ) PMID:21267068
- Sox17 (SRY (sex determining region Y)-box 17): (TS22, knock-in reporter) PMID:38862768
- Tle3 (transducin-like enhancer of split 3): (TS20, immunohistochemistry) PMID:20108349
- Wnt5b (WNT family member 5B): (TS19, RNA in situ) PMID:18364260
